ANCITABINE
Homo sapiens, Probes & Drugs

Targets (4):
- KMT2A (lysine methyltransferase 2A): biochemical pActivity 4.85
- LMNA (lamin A/C): biochemical pActivity 6.72
- SKA: biochemical pActivity 5.31
- MTOR (mechanistic target of rapamycin kinase): cellular pActivity 5.8
